# WAY-296778

Organism: Homo sapiens
Source: Probes & Drugs

Targets (13):
- ALDH1A1 (aldehyde dehydrogenase 1 family member A1): biochemical pActivity 4.4
- ATM (ATM serine/threonine kinase): biochemical pActivity 5.2
- FBXO3 (F-box protein 3): biochemical pActivity 4.55
- FFP: biochemical pActivity 4.95
- GAA (alpha glucosidase): biochemical pActivity 5.0
- KDM4E (lysine demethylase 4E): biochemical pActivity 5.05
- MAPT (microtubule associated protein tau): biochemical pActivity 4.6
- NPC1 (NPC intracellular cholesterol transporter 1): biochemical pActivity 5.3
- PHKA2 (phosphorylase kinase regulatory subunit alpha 2): biochemical pActivity 4.85
- PKM (pyruvate kinase M1/2): biochemical pActivity 4.6
- RAB9A (RAB9A, member RAS oncogene family): biochemical pActivity 5.25
- RORC (RAR related orphan receptor C): biochemical pActivity 4.45
- SMN1 (survival of motor neuron 1, telomeric): biochemical pActivity 4.6
